altered double-strand break repair junction in presence of persistent double-strand breaks
Schizosaccharomyces pombe, PomBase single-locus phenotype annotations

A cell phenotype in which the repair of double-strand breaks in DNA that are continually made (for example, by constitutive expression of a nuclease) results in repair junctions that differ from wild type.

Identifier: FYPO:0003928
Synonyms: abnormal double-strand break repair resulting in formation of altered repair junction
Parent terms: is a abnormal double-strand break repair during vegetative growth

Genes whose perturbation gives this phenotype (5):
- lig4 (DNA repair ligase Lig4): lig4delta (deletion, Other) PMID:22093869; lig4delta (deletion, Other) PMID:24847916
- pku70 (Ku domain protein Pku70): pku70delta (deletion, Other) PMID:22093869; pku70delta (deletion, Other) PMID:24847916
- pol4 (DNA polymerase X family): pol4delta (deletion, Other) PMID:22093869
- xlf1 (XRCC4-like factor xlf1): xlf1delta (deletion, Other) PMID:22093869
- xrc4 (protein Xrc4): xrc4delta (deletion, Other) PMID:24847916
